# CRY2

Organism: Homo sapiens
Source: Harmonizome dataset NURSA Protein-Protein Interactions
Set type: interacting protein
Association: protein-protein associations by co-occurrence of proteins in complexes recovered using IP-MS
Measurement: protein complex by immuno-precipitation followed by mass spectrometry

cryptochrome circadian clock 2. This gene encodes a flavin adenine dinucleotide-binding protein that is a key component of the circadian core oscillator complex, which regulates the circadian clock. This gene is upregulated by CLOCK/ARNTL heterodimers but then represses this upregulation in a feedback loop using PER/CRY heterodimers to interact with CLOCK/ARNTL. Polymorphisms in this gene have been associated with altered sleep patterns. The encoded protein is widely conserved across plants and animals. Two transcript variants encoding different isoforms have been found for this gene. [provided by RefSeq, Feb 2014] (NCBI Entrez Gene Database, 1408)

Genes (1):
PER1

Link: http://www.ncbi.nlm.nih.gov/gene/1408
